# pre-primosome complex

Organism: Escherichia coli K-12
Source: Gene Ontology annotations
Aspect: cellular component
Evidence codes: IMP mutant phenotype

Any of the protein-DNA complexes that contain a DNA helicase and associated protein(s) at the origin of replication, and build up to assembling the core primosome. The associated protein(s) chaperone the helicase to the DNA, and assembly of the pre-primosome is essential for the initiation or restart of replication. Pre-primosome complexes lack a primase component.

Genes annotated directly (1):
- priB (primosomal replication protein N): part of, IMP PMID:8663106

Further genes annotated to more specific terms (6):
dnaB, dnaC, dnaT, priA, priC, rep

Identifier: GO:1990099
Synonyms: pre-priming complex; pre-primosome; preprimosome; preprimosome complex; prereplication complex
Parent terms: is a primosome complex
Child terms with annotated genes: DnaB-DnaC-DnaT-PriA-PriB complex (5); DnaB-DnaC-DnaT-PriA-PriC complex (5); DnaB-DnaC-Rep-PriC complex (4)
